Relations of Homo sapiens C2orf78 in curated interaction databases, through Pathway Commons

C2orf78 interacts with HNRNPCL2 (IntAct/BioGRID) [PMID 30021884]; KRT8 (IntAct/BioGRID) [PMID 30021884]; PHB1 (IntAct/BioGRID) [PMID 30021884].